Organism: Homo sapiens
Source: miEAA, GO Annotations indirect mature

microRNAs (52):
hsa-miR-651-3p, hsa-miR-650, hsa-miR-764, hsa-miR-4446-5p, hsa-miR-3612, hsa-miR-378a-5p, hsa-miR-5006-3p, hsa-miR-212-5p, hsa-miR-6813-3p, hsa-miR-640, hsa-miR-1252-5p, hsa-miR-3934-5p, hsa-miR-6791-5p, hsa-miR-19b-3p, hsa-miR-6878-3p, hsa-miR-4292, hsa-miR-5194, hsa-miR-208b-5p, hsa-miR-595, hsa-miR-6821-3p, hsa-miR-4635, hsa-miR-4308, hsa-miR-2278, hsa-miR-6744-3p, hsa-miR-6790-3p,
hsa-miR-4757-5p, hsa-miR-1224-3p, hsa-miR-4755-5p, hsa-miR-208a-5p, hsa-miR-19a-3p, hsa-miR-6738-5p, hsa-miR-125a-3p, hsa-miR-136-5p, hsa-miR-4696, hsa-miR-670-5p, hsa-miR-24-3p, hsa-miR-335-5p, hsa-miR-7158-3p, hsa-miR-4802-5p, hsa-miR-4680-5p, hsa-miR-3663-5p, hsa-miR-6778-3p, hsa-miR-186-3p, hsa-miR-4443, hsa-miR-1914-3p, hsa-miR-203b-3p, hsa-miR-361-3p, hsa-miR-2467-5p, hsa-miR-648, hsa-miR-124-3p,
hsa-miR-6131, hsa-miR-615-5p

microRNA set: regulation of integrin activation (GO:0033623)
